Organism: Homo sapiens
Source: Gene Ontology annotations
Aspect: biological process
Evidence codes: IDA direct assay; IEA electronic annotation; IMP mutant phenotype; ISS sequence or structural similarity

Genes annotated directly (12):
- MIR675 (microRNA 675): involved in, ISS
- EIF2AK2 (eukaryotic translation initiation factor 2 alpha kinase 2): involved in, IMP PMID:16216244
- GREM1 (gremlin 1, DAN family BMP antagonist): involved in, IMP PMID:15539560
- ATRAID (all-trans retinoic acid induced differentiation factor): involved in, IDA PMID:21723284
- MIR9-1 (microRNA 9-1): involved in, ISS
- GDPD2 (glycerophosphodiester phosphodiesterase domain containing 2): involved in, ISS; IEA
- PLXNB1 (plexin B1): involved in, ISS; IEA
- SMAD3 (SMAD family member 3): involved in, IEA
- NELL1 (neural EGFL like 1): involved in, IDA PMID:21723284
- MN1 (MN1 proto-oncogene, transcriptional regulator): involved in, IDA PMID:15890672
- SFRP1 (secreted frizzled related protein 1): involved in, IMP PMID:19072540; IEA
- MIR138-1 (microRNA 138-1): involved in, ISS

GO term: negative regulation of osteoblast proliferation
Any process that stops, prevents or reduces the rate or extent of osteoblast proliferation.
Identifier: GO:0033689
Synonyms: down regulation of osteoblast proliferation; down-regulation of osteoblast proliferation; downregulation of osteoblast proliferation
Parent terms: is a negative regulation of cell population proliferation; is a regulation of osteoblast proliferation
Regulates: negatively regulates osteoblast proliferation
